# PRRC2B

Organism: Homo sapiens
Source: miEAA, NPInter mature

microRNAs (99):
hsa-miR-103a-2-5p, hsa-miR-106a-3p, hsa-miR-106b-3p, hsa-miR-10a-3p, hsa-miR-10b-3p, hsa-miR-1197, hsa-miR-1251-5p, hsa-miR-1284, hsa-miR-130a-3p, hsa-miR-132-3p, hsa-miR-138-2-3p, hsa-miR-142-3p, hsa-miR-143-3p, hsa-miR-151a-3p, hsa-miR-15b-5p, hsa-miR-16-1-3p, hsa-miR-181b-3p, hsa-miR-182-3p, hsa-miR-185-3p, hsa-miR-186-3p, hsa-miR-193b-3p, hsa-miR-195-3p, hsa-miR-196b-3p, hsa-miR-20b-3p, hsa-miR-211-3p,
hsa-miR-212-5p, hsa-miR-214-5p, hsa-miR-216a-3p, hsa-miR-22-3p, hsa-miR-221-3p, hsa-miR-224-5p, hsa-miR-23a-3p, hsa-miR-23b-3p, hsa-miR-23c, hsa-miR-25-3p, hsa-miR-28-3p, hsa-miR-301a-3p, hsa-miR-301b-3p, hsa-miR-302a-3p, hsa-miR-302b-3p, hsa-miR-302d-3p, hsa-miR-302e, hsa-miR-31-5p, hsa-miR-3139, hsa-miR-3184-3p, hsa-miR-323a-3p, hsa-miR-324-3p, hsa-miR-331-3p, hsa-miR-339-5p, hsa-miR-340-5p,
hsa-miR-342-3p, hsa-miR-346, hsa-miR-363-5p, hsa-miR-365a-3p, hsa-miR-365b-3p, hsa-miR-367-3p, hsa-miR-3681-3p, hsa-miR-370-3p, hsa-miR-371a-3p, hsa-miR-372-3p, hsa-miR-373-3p, hsa-miR-377-3p, hsa-miR-410-3p, hsa-miR-423-5p, hsa-miR-424-5p, hsa-miR-425-5p, hsa-miR-4262, hsa-miR-4644, hsa-miR-4770, hsa-miR-490-3p, hsa-miR-494-3p, hsa-miR-497-3p, hsa-miR-503-3p, hsa-miR-505-3p, hsa-miR-519d-3p,
hsa-miR-520a-5p, hsa-miR-520b-3p, hsa-miR-520c-3p, hsa-miR-520d-5p, hsa-miR-520e-3p, hsa-miR-520f-3p, hsa-miR-526b-3p, hsa-miR-5590-3p, hsa-miR-6088, hsa-miR-613, hsa-miR-615-3p, hsa-miR-665, hsa-miR-668-3p, hsa-miR-6835-3p, hsa-miR-6893-3p, hsa-miR-7-2-3p, hsa-miR-708-3p, hsa-miR-760, hsa-miR-874-3p, hsa-miR-876-5p, hsa-miR-877-3p, hsa-miR-92a-1-5p, hsa-miR-92b-3p, hsa-miR-93-3p
